metal ion transport
Gallus gallus, Gene Ontology annotations

The directed movement of metal ions, any metal ion with an electric charge, into, out of or within a cell, or between cells, by means of some agent such as a transporter or pore.

Identifier: GO:0030001
Parent terms: is a monoatomic cation transport
Child terms with annotated genes: transition metal ion transport (60); potassium ion transport (142); sodium ion transport (137); calcium ion transport (175); lead ion transport (1); magnesium ion transport (21)
Aspect: biological process
Further genes annotated only to more specific terms: 438
Evidence codes: IBA biological aspect of ancestor; IEA electronic annotation; ISS sequence or structural similarity

Genes annotated directly (2):
- TRPM5 (transient receptor potential cation channel, subfamily M, member 5): involved in, IBA; IEA
- SLC11A1 (solute carrier family 11 member 1): involved in, IEA; ISS PMID:17932044

Genes annotated directly: involved in, IEA (23):
SLC39A10, A0A8V0YTN5, SLC41A1, KCNJ15, SLC11A2, KCNJ1, SLC39A9, TMEM43, SLC39A13, SLC39A6, DNM1L, SLC41A2, SLC39A12, TRPM8, SLC39A8, A0A8V0YTP2, NDFIP2, SLC39A11, NDFIP1, SLC39A5, LRP2, SLC39A3, SLC41A3
